Organism: Homo sapiens
Source: ChEA3, GTEx co-expression library
Content: the 300 genes whose expression follows the factor's most closely across GTEx samples

Co-expressed genes (300):
CREB3L4, TTC6, SPDEF, MLPH, TMPRSS2, ANO7, NKX3-1, TUSC8, HOXB13, ACP3, KLK2, KLK4, SLC45A3, RDH11, AZGP1, C9orf152, PCAT18, KLK3, GCNT2, ARFIP2, KLKP1, BAIAP2L1, SLC44A4, RHPN2, NEDD4L,
KRTCAP3, CHRNA2, TRPM8, TMEM141, PRAC1, LINC01926, ZNF761, NANS, STEAP2, ARSD, TTC39A-AS1, AMD1, SLC30A4, XBP1, GALE, SGSM3, CBR3-AS1, ARRDC1, CORO1B, ZKSCAN1, VWA2, ZNF552, TOX3, USP43, CANT1,
VSIG2, RASEF, STYK1, POTEH, ARHGEF38, BIK, WNK4, ELF3, SERINC2, STARD10, LIPH, XYLT2, ARHGAP8, GALNT7, MUC1, PCAT4, TRAF4, PRAC2, B3GNT3, TMC4, EPN3, LMAN1L, CXCL17, SORD, ARHGEF38-IT1,
RBM47, SOCS2-AS1, PIK3C2G, PGC, FOLH1, HOXA11-AS, LSR, NEFH, HNF1A-AS1, FMO5, TPM3P9, POTEG, CA9, LIPF, SMIM22, PSCA, AGR2, SLC22A23, OVOL2, SLC9A4, SLC9A2, RASSF7, TM9SF3, TOM1L1, PAK4,
PGA4, GPRC5C, RASSF6, CLIC6, GALNT3, CCDC125, RAB27B, CRACR2B, CENPX, C19orf48P, KCNE2, AP1M2, ELAPOR1, CBLIF, FAAH, MECOM, TRPM4, POTEM, OR51E2, LINC00261, PGA5, LRATD2, PCAT29, CLDN18, ATP4A,
LSAMP-AS1, GPX2, ATP4B, KRT18, TMCO4, KRT19, SEC16A, CREB3L1, RCAN3, FOXP4, CYP4F30P, GPR39, SHROOM3, ARHGEF16, ERN2, SLC35A3, LINC00365, RLN1, PRSS8, SULT1C5P, STX19, PI15, SCUBE2, MON1B, ATP8B1,
DMXL1, NLRP8, NHSL3, CCKAR, LLGL2, MOGS, ALOX15B, ANXA10, CPNE4, CPLX3, C11orf52, GRHL2, LINC01297, ESRP2, PDILT, ZNF587, KLHDC7A, NECTIN2, ATP6V1G1, PGA3, TMC5, ZNF613, TJP3, RAB6D, SERHL,
ZNF69, SHROOM1, CAPN9, SLC25A16, PTPRF, TMEM92, DUS1L, ERBB3, CACFD1, TMEM238L, AZGP1P1, TMBIM6, NR2F6, GSS, COASY, PNPLA7, CDH1, CD46, LPCAT3, SPINT1-AS1, MPDU1, LRRC31, GSR, RFLNA, CTSE,
PLPP6, ZBTB42, PRR15L, ELK4, HMG20B, CTNND1, FOXA2, RAB17, C1orf210, VILL, SLC60A1, NCOA7-AS1, EDARADD, SSH3, ENTPD5, MUC6, SYNE4, CFAP69, AP1B1P1, PAK1IP1, PALM3, TXNRD2, MARVELD2, ACSL3, CAPN8,
MIR429, ZNF888, LINC01213, VSIG1, GMDS, GALNT6, PCGEM1, DOP1B, FBXL8, AKR1A1, EHF, TPD52, NCAPD3, SLC26A9, ELMO3, ERGIC1, SH2D4A, C8orf82, CYSTM1, TNK1, C1orf116, ZNF827, FXYD3, MCCC2, ERP29,
TFF2, CHP1, ADAM28, CYP2S1, NLRP9, GRTP1, COG3, GHRL, SCNN1A, B4GALNT3, MIR200CHG, PDXDC1, NAAA, TM4SF1-AS1, OSBPL7, CA2, SRC, SACK1E, RRS1-DT, DMRTA1, PXMP2, CPA6, CDH26, TMEM87B, RNF43,
AKR1B10, GFUS, ST6GALNAC1, PIM3, GCLC, CDC42EP5, SCNN1G, LAMB3, LINC01594, FOXA3, JPT2, SOWAHB, CAPN5, TRIM50, TMEM161B, MUC5AC, ADH1C, SLC41A2, AAMP, MCIDAS, TRIM74, IHH, HERPUD1, RABEP2, FER1L4

Transcription factor: FOXA1 (forkhead box A1)
